# Sialidosis type 1

Organism: Homo sapiens
Source: Orphanet rare diseases and associated genes

Sialidosis type 1 (ST-1) is a very rare lysosomal storage disease, and is the normosomatic form of sialidosis, characterized by gait abnormalities, progressive visual loss, bilateral macular cherry red spots and myoclonic epilepsy and ataxia, that usually presents in the second to third decade of life.

Associated genes (1):
- NEU1 (neuraminidase 1): disease-causing germline mutation(s), PMID:14517945

Identifier: ORPHA:812
Parent terms: is a Sialidosis; is a Neurometabolic disease; is a Rare syndromic intellectual disability without multiple congenital anomalies/dysmorphic syndrome
